mitochondrial calcium ion transmembrane transport (GO:0006851)
Homo sapiens, miEAA, GO Annotations indirect mature

microRNAs (223):
hsa-miR-5000-5p, hsa-miR-3189-5p, hsa-miR-1260a, hsa-miR-377-5p, hsa-miR-15b-5p, hsa-miR-1178-5p, hsa-miR-26b-5p, hsa-miR-16-5p, hsa-miR-4686, hsa-miR-6776-5p, hsa-miR-4742-3p, hsa-miR-4441, hsa-miR-595, hsa-miR-8073, hsa-miR-7162-5p, hsa-miR-520f-5p, hsa-miR-31-5p, hsa-miR-4695-5p, hsa-miR-3926, hsa-miR-6868-5p, hsa-miR-4733-3p, hsa-miR-25-5p, hsa-miR-3913-5p, hsa-miR-6746-5p, hsa-miR-1226-3p,
hsa-miR-6499-3p, hsa-miR-302c-3p, hsa-miR-4701-3p, hsa-miR-5681a, hsa-miR-6742-3p, hsa-miR-221-5p, hsa-miR-658, hsa-miR-1470, hsa-miR-362-3p, hsa-miR-4472, hsa-miR-3689c, hsa-miR-455-3p, hsa-miR-6867-5p, hsa-miR-424-5p, hsa-miR-1909-3p, hsa-miR-186-3p, hsa-miR-4653-3p, hsa-miR-92b-3p, hsa-miR-877-5p, hsa-miR-508-5p, hsa-miR-484, hsa-miR-3611, hsa-miR-372-3p, hsa-miR-3173-3p, hsa-miR-6840-3p,
hsa-miR-6771-3p, hsa-miR-302a-3p, hsa-miR-125a-3p, hsa-miR-629-3p, hsa-miR-214-3p, hsa-miR-6720-5p, hsa-miR-373-3p, hsa-miR-363-3p, hsa-miR-665, hsa-miR-10a-5p, hsa-miR-3689b-3p, hsa-miR-1272, hsa-miR-1229-3p, hsa-miR-450a-1-3p, hsa-miR-188-3p, hsa-miR-520a-3p, hsa-miR-873-5p, hsa-miR-298, hsa-miR-374b-5p, hsa-miR-92a-3p, hsa-miR-4325, hsa-miR-6516-5p, hsa-miR-6512-3p, hsa-miR-6749-3p, hsa-miR-4270,
hsa-miR-4716-5p, hsa-miR-30c-2-3p, hsa-miR-6807-3p, hsa-miR-4450, hsa-miR-515-5p, hsa-miR-650, hsa-miR-3664-5p, hsa-miR-3151-5p, hsa-miR-6730-5p, hsa-miR-488-3p, hsa-miR-3619-5p, hsa-miR-1262, hsa-miR-302d-3p, hsa-miR-4756-3p, hsa-miR-25-3p, hsa-miR-7846-3p, hsa-miR-3665, hsa-miR-302b-3p, hsa-miR-6731-5p, hsa-miR-6780a-5p, hsa-miR-5700, hsa-miR-32-5p, hsa-miR-30c-1-3p, hsa-miR-6771-5p, hsa-miR-766-3p,
hsa-miR-1-3p, hsa-miR-6847-5p, hsa-miR-661, hsa-miR-4795-5p, hsa-miR-195-5p, hsa-miR-6736-5p, hsa-miR-4468, hsa-miR-623, hsa-miR-491-5p, hsa-miR-940, hsa-miR-3977, hsa-miR-520c-3p, hsa-miR-877-3p, hsa-miR-122-3p, hsa-miR-4522, hsa-miR-887-5p, hsa-miR-516b-3p, hsa-miR-874-5p, hsa-miR-4667-3p, hsa-miR-520e-3p, hsa-miR-30b-3p, hsa-miR-6891-5p, hsa-miR-6862-3p, hsa-miR-23a-3p, hsa-miR-6796-5p,
hsa-miR-93-3p, hsa-miR-1322, hsa-miR-329-3p, hsa-miR-6769a-3p, hsa-miR-8085, hsa-miR-3190-5p, hsa-miR-4780, hsa-miR-6072, hsa-miR-548s, hsa-miR-448, hsa-miR-497-5p, hsa-miR-6784-3p, hsa-miR-4293, hsa-miR-6742-5p, hsa-miR-4287, hsa-miR-6754-5p, hsa-miR-6780b-3p, hsa-miR-331-3p, hsa-miR-1827, hsa-miR-4709-3p, hsa-miR-519c-3p, hsa-miR-4257, hsa-miR-15a-5p, hsa-miR-4786-5p, hsa-miR-4447,
hsa-miR-6838-5p, hsa-miR-3612, hsa-miR-636, hsa-miR-335-5p, hsa-miR-4722-5p, hsa-miR-6857-5p, hsa-miR-6077, hsa-miR-509-5p, hsa-miR-542-3p, hsa-miR-6511a-3p, hsa-miR-4469, hsa-miR-18a-3p, hsa-miR-548e-5p, hsa-miR-6722-3p, hsa-miR-516a-3p, hsa-miR-155-5p, hsa-miR-4758-3p, hsa-miR-5699-5p, hsa-miR-520d-3p, hsa-miR-5002-5p, hsa-miR-7156-3p, hsa-miR-4524a-3p, hsa-miR-6511b-3p, hsa-miR-6788-5p, hsa-miR-23b-3p,
hsa-miR-193b-3p, hsa-miR-367-3p, hsa-miR-3122, hsa-miR-4418, hsa-miR-2115-5p, hsa-miR-3156-3p, hsa-miR-5008-5p, hsa-miR-3616-5p, hsa-miR-136-5p, hsa-miR-6511a-5p, hsa-miR-573, hsa-miR-615-3p, hsa-miR-759, hsa-miR-519a-3p, hsa-miR-6779-5p, hsa-miR-520b-3p, hsa-miR-3159, hsa-miR-3909, hsa-miR-6893-5p, hsa-miR-302e, hsa-miR-3192-5p, hsa-miR-6878-5p, hsa-miR-324-3p, hsa-miR-1303, hsa-miR-509-3-5p,
hsa-miR-6891-3p, hsa-miR-139-3p, hsa-miR-2467-3p, hsa-miR-1273h-5p, hsa-miR-3675-3p, hsa-miR-6849-3p, hsa-miR-519b-3p, hsa-miR-1910-3p, hsa-miR-6086, hsa-miR-218-5p, hsa-miR-1913, hsa-miR-6513-5p, hsa-miR-6808-5p, hsa-miR-519e-5p, hsa-miR-761, hsa-miR-7703, hsa-miR-4793-3p, hsa-miR-217-5p, hsa-miR-4685-3p, hsa-miR-3689a-3p, hsa-miR-7-5p, hsa-miR-6852-3p, hsa-miR-1260b
